Organism: Mus musculus
Source: MSigDB 2026.2.Mm, Mammalian Phenotype Ontology

Members (590):
4933430I17Rik, Aak1, Acadm, Acan, Acp5, Acsl4, Acvr1, Adamts10, Adamts17, Adamts6, Adamtsl2, Adamtsl3, Adgrg6, Adgrv1, Adnp2, Aff3, Ager, Agpat2, Agrn, Ahsg, Akap11, Aktip, Alx4, Amt, Ank,
Ank1, Ankib1, Ankrd27, Ano5, Ap4e1, Aplp2, App, Aqp9, Arap1, Arhgap1, Arid4a, Arid5b, Arih1, Arl15, Arsb, Asah1, Asap1, Ascc3, Atad2b, Atg13, Atp6v0d1, Atp7a, Atp8b1, Atxn7l3, Axin1,
B3gat3, Bach2, Bbln, Bbs5, Bbs9, Bgn, Bicdl1, Bmal1, Bmncr, Bmp5, Bnip2, Bpnt2, Brd4, Bscl2, Btbd9, C1rl, Cab39, Cant1, Capn10, Cav1, Cbfb, Cbs, Cbx6, Ccdc33, Ccn2,
Ccn3, Cd44, Cd47, Cdk10, Cemip, Cert1, Chd2, Chd7, Chpf, Chst11, Chst12, Chst14, Chsy1, Chsy3, Chuk, Cilk1, Clec11a, Clec2d, Clstn3, Cnn1, Col10a1, Col11a1, Col12a1, Col1a1, Col1a2,
Col2a1, Col9a1, Col9a2, Colec10, Comp, Cox6b1, Cox7a2l, Cpap, Csf1, Csgalnact1, Cst5, Cst6, Cstb, Ctrc, Ctsa, Ctsk, Cxxc5, Cyp26a1, Cyp26b1, Cyp27b1, Cyp51, Dact1, Dbndd2, Dcaf5, Ddr2,
Dennd10, Dhx9, Dkk1, Dlx5, Dlx6, Dmd, Dmp1, Dnajc21, Dnase1l2, Dnmt3a, Dpp9, Drd2, Drg2, Dsg4, Duox2, Duoxa2, Dym, Ebf2, Echs1, Ecrg4, Edem1, Egfr, Egr1, Egr2, Eif2ak3,
Elapor1, Elovl5, Enpp1, Epdr1, Epg5, Epyc, Ergic2, Esr1, Esr2, Evc, Evc2, Ewsr1, Ezh2, F2r, Fam20a, Fam20b, Fam20c, Fam91a1, Fblim1, Fbn1, Fbn2, Fbxl22, Fbxo11, Fgf10, Fgf18,
Fgf20, Fgf21, Fgf23, Fgf9, Fgfr1, Fgfr2, Fgfr3, Fign, Fkrp, Flnb, Flnc, Fmn1, Fmnl2, Fndc3a, Foxc1, Foxj3, Fras1, Frmpd1, Frzb, Fshr, Fst, Fstl1, Ftl1, Fzd3, G2e3,
Gab2, Galc, Galnt3, Gdf11, Gdf5, Ggt1, Ghr, Ghrhr, Gja1, Gli2, Gli3, Glyr1, Gnas, Gnl1, Golph3, Gp6, Gpc6, Gper1, Gpr108, Gpr87, Grem1, Gsc, Gstt1, Gulo, Gzf1,
H6pd, Hcar1, Hcfc2, Hells, Hgsnat, Hhipl1, Hic1, Hif1an, Hmmr, Hotair, Hoxa11, Hoxa13, Hoxc10, Hoxd10, Hoxd12, Hr, Hspg2, Hyls1, Ibsp, Icos, Ids, Idua, Ifitm1, Ifitm5, Ift172,
Igf2, Igfals, Igfbp3, Ihh, Il10, Il31, Il6st, Ing4, Inhba, Inpp4b, Inpp5d, Iqce, Iqgap1, Irak2, Irak3, Irf6, Irs1, Islr, Itga10, Itln1, Itm2c, Jarid2, Jdp2, Jkamp, Kbtbd13,
Kbtbd8, Kcnip3, Kdf1, Kl, Klf10, Klhl17, Klhl31, Klhl41, Klk5, Kpna6, Krt71, Krt90, Ky, L1cam, Lamc1, Laptm4a, Lbr, Lbx1, Lep, Lepr, Lgals3, Lgi4, Lgmn, Limk2, Lingo2,
Lmna, Lmx1b, Lnpk, Lrp4, Lrp5, Lrp6, Lrrk1, Lta, Ltbp3, Ltn1, Mamld1, Map1b, Map3k20, Map4k4, Map4k5, Marchf6, Marco, Mas1, Matn3, Mbd5, Mc3r, Mdga2, Med25, Meis3, Mettl23,
Mettl6, Mex3c, Micu1, Mir129-2, Mir140, Mir188, Mir92-1, Mmp13, Mmp9, Mosmo, Mpzl2, Mstn, Msx2, Mtm1, Mxra7, Mybpc2, Myc, Mysm1, Nabp2, Nacc1, Nalf1, Nbr1, Nek1, Neurod2, Nfatc3,
Nfxl1, Nlrp3, Nos3, Notch2, Notum, Npffr2, Nppc, Npr2, Nr1d1, Nras, Nubp2, Nxn, Ocln, Ofcc1, Ogfod1, Osr1, Ostm1, P2rx7, P2ry14, P3h1, Pacs2, Pals2, Pank3, Pappa, Pappa2,
Pax3, Pax8, Pbx4, Pbxip1, Pcdh18, Pcolce, Pcsk5, Pde3b, Pdgfc, Pdlim4, Pdzd8, Pepd, Pgam5, Pgap4, Pgr, Phex, Phf20l1, Phospho1, Pign, Pip4k2b, Pitx1, Pkdcc, Pkia, Plag1, Plekhm1,
Plod2, Pls3, Pole4, Postn, Pou2af3, Ppib, Ppm1a, Ppp6c, Prdm14, Prdm4, Prkd3, Prkg2, Prodh, Prpsap2, Prrt2, Prrx1, Psen1, Psph, Pstpip2, Pth1r, Pthlh, Ptp4a1, Ptp4a2, Ptpn11, Ptpn2,
Ptpre, R3hdml, Rab23, Rab33b, Rabgap1, Rai2, Raly, Rasal3, Rbfox1, Rcan2, Rccd1, Rcn1, Rft1, Rgn, Rhobtb3, Rin3, Ripk4, Rnf10, Rnf13, Rnf43, Ror2, Rpl38, Rpl5, Rspo2, Runx2,
Runx3, Ryk, Satb2, Sc5d, Scarf2, Scube2, Scube3, Secisbp2l, Selenon, Septin5, Serpinb12, Setd2, Setd3, Sfrp4, Sgca, Sgsh, Sh3bp2, Sh3pxd2b, Shh, Sik3, Slc10a7, Slc13a1, Slc13a5, Slc22a17, Slc24a3,
Slc26a2, Slc29a1, Slc30a4, Slc38a2, Slc39a14, Slc5a1, Slc7a2, Slc7a8, Smoc1, Smpd3, Snx10, Socs2, Son, Sost, Sox9, Sp8, Sparc, Spata31f3, Spata6, Spin4, Spn, Spon1, Spred2, Spry4, Sptbn2,
Src, Sspn, St6gal2, Stac3, Stard10, Stat1, Stim1, Syngr3, Synm, Syt17, Taf2, Tanc2, Tbx15, Tbx3, Tbx4, Tent5a, Tfpi2, Tg, Tgfb2, Tgfbr3, Thbs1, Thbs3, Thra, Thrb, Timp1,
Tmem125, Tmem182, Tmem237, Tmem256, Tmem263, Tmem53, Tmem63b, Tmem86a, Tmprss6, Tnf, Tnfrsf11a, Tnfrsf11b, Tnfsf11, Tnni1, Tnni2, Tox2, Tpo, Traf6, Trex1, Trim30b, Trim55, Trim63, Trp53, Trp63, Tshr,
Ttc28, Ttn, Twsg1, Tyk2, Ubap2l, Ube2g1, Ube2j1, Ube2j2, Ube3c, Ube4a, Ubr7, Uchl1, Uxs1, Vdr, Vgf, Vkorc1, Vps25, Vps33a, Wdr19, Wdr4, Wdsub1, Wfikkn1, Wfikkn2, Wnt10a, Wnt16,
Wnt3a, Wnt7a, Wwp1, Xrcc5, Xylt1, Ypel3, Ywhaz, Zbtb16, Zeb1, Zfhx4, Zfp260, Zfp831, Zhx3, Zmpste24, Zscan10

Gene list: MP_ABNORMAL_HINDLIMB_MORPHOLOGY
any structural anomaly of the projecting caudal-most paired appendages of an animal trunk, used in particular for movement and grasping; usually denotes the legs or back limbs in mammalian species
Exact source: MP:0000556
